nucleus lateralis valvulae
Danio rerio, Alliance of Genome Resources curated wild-type expression

Hindbrain nucleus in the tegmental region of rhombomere 1.  The cells of the nucleus are granular and lie at the ventral border of the cerebellum and brain stem.

Identifier: ZFA:0000551
Parent terms: is a hindbrain nucleus; part of medulla oblongata
Aspect: zebrafish anatomy

Genes expressed here (24):
- cadm1b (cell adhesion molecule 1b): (Adult, RNA in situ) PMID:18095341
- cadm2a (cell adhesion molecule 2a): (Adult, RNA in situ) PMID:18095341
- cadm2b (cell adhesion molecule 2b): (Adult, RNA in situ) PMID:18095341
- cadm3 (cell adhesion molecule 3): (Adult, RNA in situ) PMID:18095341
- cadm4 (cell adhesion molecule 4): (Adult, RNA in situ) PMID:18095341
- cdh6 (cadherin 6): (Adult, RNA in situ) PMID:25612302
- chata (choline O-acetyltransferase a): (Adult, RNA in situ) PMID:17941721
- creb1a (cAMP responsive element binding protein 1a): (Adult, immunohistochemistry) PMID:17531969
- dre-mir-221 (microRNA 221): (Adult, RNA in situ) PMID:17711588
- gdnfa (glial cell derived neurotrophic factor a): (Adult, immunohistochemistry) PMID:18072082
- gfod1 (Gfo/Idh/MocA-like oxidoreductase domain containing 1): (Adult, RNA in situ) PMID:32197942
- gfod2 (Gfo/Idh/MocA-like oxidoreductase domain containing 2): (Adult, RNA in situ) PMID:32197942
- grm5b (glutamate metabotropic receptor 5b): (Adult, RNA in situ) PMID:23047810
- grm8a (glutamate metabotropic receptor 8a): (Adult, RNA in situ) PMID:35769333
- grm8b (glutamate metabotropic receptor 8b): (Adult, RNA in situ) PMID:35769333
- kiss1ra (KISS1 receptor a): (Adult, immunohistochemistry) PMID:31471710
- mir219.1: (Larval:Day 5, RNA in situ) PMID:17711588
- nes (nestin): (Larval:Days 21-29, RNA in situ) PMID:17651502
- pcdh17 (protocadherin 17): (Adult, RNA in situ) PMID:25612302
- pcdh19 (protocadherin 19): (Adult, RNA in situ) PMID:25612302
- prl2 (prolactin 2): (Adult, RNA in situ) PMID:19584915; (Adult, immunohistochemistry) PMID:19584915
- septin8a (septin 8a): (Adult, RNA in situ) PMID:28414113
- slc2a3a (solute carrier family 2 member 3a): (Adult, RNA in situ) PMID:31507372
- ucn1 (urocortin 1): (Adult, RNA in situ) PMID:17436299
